Set: ELF1 (part 1 of 4)
Species: Homo sapiens
Database: Harmonizome dataset ENCODE Transcription Factor Targets
Description: E74-like factor 1 (ets domain transcription factor). This gene encodes an E26 transformation-specific related transcription factor. The encoded protein is primarily expressed in lymphoid cells and acts as both an enhancer and a repressor to regulate transcription of various genes. Alternative splicing results in multiple transcript variants. [provided by RefSeq, Feb 2009] (NCBI Entrez Gene Database, 1997)
Link: http://www.ncbi.nlm.nih.gov/gene/1997
Set type: transcription factor
Association: target gene-transcription factor associations by binding of transcription factor near transcription start site of gene
Measurement: transcription factor DNA-binding by ChIP-seq

Genes (10907):
A1BG, A1BG-AS1, A1CF, A2M, AAA1, AAAS, AACS, AADAT, AAGAB, AAK1, AAMDC, AAMP, AANAT, AAR2, AARD, AARS1, AARS2, AARSD1, AASDH, AASDHPPT, AATF, ABAT, ABCA1, ABCA11P, ABCA12,
ABCA15P, ABCA17P, ABCA2, ABCA3, ABCA5, ABCA7, ABCA8, ABCB10, ABCB4, ABCB6, ABCB7, ABCB8, ABCB9, ABCC1, ABCC10, ABCC11, ABCC2, ABCC3, ABCC4, ABCC5, ABCC8, ABCD1, ABCD2, ABCD3, ABCD4,
ABCE1, ABCF2, ABCF3, ABCG1, ABCG4, ABCG5, ABCG8, ABHD1, ABHD10, ABHD11, ABHD12, ABHD13, ABHD14A, ABHD14A-ACY1, ABHD14B, ABHD15, ABHD17A, ABHD17B, ABHD17C, ABHD18, ABHD2, ABHD3, ABHD4, ABHD5, ABHD6,
ABHD8, ABI1, ABI2, ABI3, ABITRAM, ABL1, ABL2, ABLIM1, ABLIM2, ABLIM3, ABO, ABR, ABRACL, ABRAXAS1, ABRAXAS2, ABT1, ABTB1, ABTB2, ABTB3, ACAA1, ACAA2, ACACA, ACACB, ACAD10, ACAD11,
ACAD8, ACAD9, ACADL, ACADM, ACADS, ACADSB, ACADVL, ACAP1, ACAP2, ACAP3, ACAT1, ACAT2, ACBD3, ACBD4, ACBD5, ACBD6, ACBD7, ACCS, ACD, ACE, ACER2, ACER3, ACHE, ACIN1, ACKR1,
ACKR3, ACLY, ACO1, ACO2, ACOT1, ACOT13, ACOT2, ACOT4, ACOT7, ACOT8, ACOT9, ACOX1, ACOX3, ACOXL, ACP1, ACP2, ACP3, ACP5, ACP6, ACP7, ACR, ACRBP, ACSF2, ACSF3, ACSL1,
ACSL3, ACSL4, ACSL5, ACSM5, ACSS1, ACSS2, ACSS3, ACTA2, ACTB, ACTC1, ACTG1, ACTL10, ACTL6A, ACTL6B, ACTL8, ACTMAP, ACTN1, ACTN2, ACTN3, ACTN4, ACTR10, ACTR1A, ACTR1B, ACTR2, ACTR3,
ACTR3B, ACTR3C, ACTR5, ACTR6, ACTR8, ACTRT3, ACVR1, ACVR1B, ACVR2A, ACVR2B, ACVRL1, ACY1, ACY3, ACYP1, ACYP2, ADA, ADAM10, ADAM15, ADAM17, ADAM19, ADAM22, ADAM28, ADAM30, ADAM3A, ADAM8,
ADAM9, ADAMTS10, ADAMTS12, ADAMTS14, ADAMTS15, ADAMTS17, ADAMTS19, ADAMTS3, ADAMTS4, ADAMTS6, ADAMTS7, ADAMTS9, ADAMTS9-AS2, ADAMTSL4, ADAMTSL5, ADAP1, ADAP2, ADAR, ADARB1, ADARB2, ADARB2-AS1, ADAT1, ADAT2, ADAT3, ADCK1,
ADCK2, ADCK5, ADCY10, ADCY3, ADCY4, ADCY5, ADCY7, ADCY9, ADD1, ADD2, ADD3, ADGB, ADGRA2, ADGRB2, ADGRB3, ADGRE2, ADGRE3, ADGRE5, ADGRF3, ADGRF4, ADGRG1, ADGRG3, ADGRG5, ADGRG6, ADGRL1,
ADGRV1, ADH4, ADH5, ADHFE1, ADI1, ADIPOR1, ADIPOR2, ADIRF, ADISSP, ADK, ADM, ADM2, ADM5, ADNP, ADNP2, ADO, ADORA2A, ADORA2B, ADPGK, ADPRH, ADPRHL1, ADPRM, ADPRS, ADRA1D, ADRA2A,
ADRA2B, ADRB1, ADRB2, ADRM1, ADSL, ADSS1, ADSS2, ADTRP, AEBP1, AEBP2, AEN, AFAP1-AS1, AFDN, AFDN-DT, AFF1, AFF3, AFF4, AFG1L, AFG3L1P, AFG3L2, AFMID, AFTPH, AGA, AGAP1, AGAP11,
AGAP2, AGAP3, AGBL2, AGBL3, AGBL5, AGER, AGFG1, AGFG2, AGGF1, AGK, AGL, AGMAT, AGO1, AGO2, AGO3, AGO4, AGPAT1, AGPAT2, AGPAT3, AGPAT4, AGPAT5, AGPS, AGRN, AGRP, AGT,
AGTPBP1, AGTRAP, AGXT, AHCTF1, AHCY, AHCYL1, AHCYL2, AHDC1, AHI1, AHI1-DT, AHNAK, AHNAK2, AHR, AHSA1, AHSA2P, AHSG, AHSP, AICDA, AIDA, AIF1L, AIFM1, AIFM2, AIFM3, AIG1, AIM2,
AIMP1, AIMP2, AIP, AIRIM, AJM1, AJUBA, AK1, AK2, AK3, AK4, AK7, AK8, AK9, AKAP1, AKAP10, AKAP11, AKAP13, AKAP17A, AKAP19, AKAP5, AKAP7, AKAP8, AKAP8L, AKAP9, AKIP1,
AKIRIN1, AKIRIN2, AKR1A1, AKR1B1, AKR1B10, AKR1B15, AKR1E2, AKR7A2, AKT1, AKT1S1, AKT2, AKTIP, ALAD, ALAS1, ALCAM, ALDH16A1, ALDH18A1, ALDH1A1, ALDH1A2, ALDH1A3, ALDH1B1, ALDH1L1, ALDH1L2, ALDH2, ALDH3A1,
ALDH3A2, ALDH3B1, ALDH4A1, ALDH5A1, ALDH6A1, ALDH7A1, ALDH9A1, ALDOA, ALDOC, ALG1, ALG10, ALG10B, ALG11, ALG12, ALG13, ALG14, ALG2, ALG3, ALG5, ALG6, ALG8, ALG9, ALKBH1, ALKBH2, ALKBH3,
ALKBH4, ALKBH5, ALKBH6, ALKBH7, ALKBH8, ALLC, ALMS1, ALOX12P2, ALOX15P1, ALOX5, ALOX5AP, ALOXE3, ALPK1, ALPK3, ALPL, ALS2, ALX4, ALYREF, AMACR, AMBP, AMD1, AMDHD1, AMDHD2, AMER1, AMER2,
AMER3, AMFR, AMH, AMIGO1, AMIGO2, AMIGO3, AMMECR1L, AMN, AMN1, AMOT, AMOTL1, AMOTL2, AMPD2, AMPD3, AMT, AMZ2, AMZ2P1, ANAPC1, ANAPC10, ANAPC11, ANAPC13, ANAPC15, ANAPC16, ANAPC2, ANAPC4,
ANAPC5, ANAPC7, ANG, ANGEL1, ANGEL2, ANGPTL2, ANGPTL5, ANGPTL6, ANGPTL8, ANK1, ANKAR, ANKDD1A, ANKEF1, ANKFY1, ANKH, ANKHD1, ANKHD1-EIF4EBP3, ANKIB1, ANKK1, ANKLE1, ANKLE2, ANKMY1, ANKMY2, ANKRA2, ANKRD1,
ANKRD10, ANKRD11, ANKRD12, ANKRD13A, ANKRD13B, ANKRD13C, ANKRD13C-DT, ANKRD13D, ANKRD16, ANKRD17, ANKRD18A, ANKRD18B, ANKRD18DP, ANKRD19P, ANKRD2, ANKRD20A11P, ANKRD20A2P, ANKRD20A3P, ANKRD20A4P, ANKRD20A5P, ANKRD20A8P, ANKRD20A9P, ANKRD22, ANKRD24, ANKRD26,
ANKRD26P3, ANKRD27, ANKRD28, ANKRD30BL, ANKRD31, ANKRD33, ANKRD33B, ANKRD34A, ANKRD34B, ANKRD36, ANKRD37, ANKRD39, ANKRD40, ANKRD40CL, ANKRD42, ANKRD44, ANKRD46, ANKRD49, ANKRD50, ANKRD52, ANKRD54, ANKRD6, ANKRD63, ANKRD65, ANKRD9,
ANKS1A, ANKS1B, ANKS3, ANKS4B, ANKS6, ANKZF1, ANLN, ANO10, ANO5, ANO6, ANO8, ANO9, ANP32A, ANP32B, ANP32E, ANPEP, ANTKMT, ANTXR1, ANTXR2, ANXA11, ANXA2, ANXA2R, ANXA3, ANXA4, ANXA5,
ANXA6, ANXA7, ANXA9, AOAH, AOC4P, AOPEP, AOX1, AP1AR, AP1B1, AP1G1, AP1G2, AP1M1, AP1M2, AP1S1, AP1S2, AP1S3, AP2A1, AP2A2, AP2B1, AP2M1, AP2S1, AP3B1, AP3B2, AP3D1, AP3M1,
AP3M2, AP3S1, AP3S2, AP4B1, AP4E1, AP4M1, AP4S1, AP5M1, AP5S1, AP5Z1, APAF1, APBA1, APBA3, APBB1, APBB1IP, APBB2, APBB3, APC, APC2, APEH, APEX1, APEX2, APH1A, APH1B, API5,
APIP, APLF, APLNR, APLP1, APLP2, APMAP, APOA1, APOA2, APOA5, APOB, APOBEC2, APOBEC3B, APOBEC3C, APOBEC3D, APOBEC3F, APOBEC3G, APOBEC3H, APOBR, APOC1, APOC1P1, APOC2, APOC3, APOC4, APOC4-APOC2, APOD,
APOE, APOF, APOH, APOL1, APOL2, APOL6, APOLD1, APOM, APOO, APOOL, APP, APPBP2, APPL1, APPL2, APRG1, APRT, APTX, AQP10, AQP11, AQP3, AQP7, AQR, ARAF, ARAP1, ARAP2,
ARAP3, ARB2A, ARC, ARCN1, AREL1, ARF1, ARF3, ARF4, ARF5, ARF6, ARFGAP1, ARFGAP2, ARFGAP3, ARFGEF1, ARFGEF2, ARFGEF3, ARFIP1, ARFIP2, ARFRP1, ARG1, ARG2, ARGLU1, ARHGAP1, ARHGAP10, ARHGAP11A,
ARHGAP11B, ARHGAP12, ARHGAP15, ARHGAP17, ARHGAP18, ARHGAP19, ARHGAP19-SLIT1, ARHGAP21, ARHGAP22, ARHGAP23, ARHGAP24, ARHGAP26, ARHGAP27, ARHGAP27P1, ARHGAP29, ARHGAP30, ARHGAP31, ARHGAP33, ARHGAP4, ARHGAP42, ARHGAP44, ARHGAP45, ARHGAP5, ARHGAP5-AS1, ARHGAP9,
ARHGDIA, ARHGDIB, ARHGDIG, ARHGEF1, ARHGEF10, ARHGEF10L, ARHGEF11, ARHGEF12, ARHGEF16, ARHGEF17, ARHGEF18, ARHGEF2, ARHGEF25, ARHGEF26, ARHGEF26-AS1, ARHGEF28, ARHGEF3, ARHGEF39, ARHGEF40, ARHGEF6, ARID1A, ARID1B, ARID2, ARID3A, ARID3B,
ARID4A, ARID4B, ARID5A, ARIH1, ARIH2, ARIH2OS, ARK2N, ARL1, ARL10, ARL11, ARL13B, ARL14EP, ARL15, ARL16, ARL2, ARL2-SNX15, ARL2BP, ARL3, ARL4A, ARL5A, ARL5B, ARL5C, ARL6, ARL6IP1, ARL6IP4,
ARL6IP5, ARL6IP6, ARL8A, ARL8B, ARL9, ARMC1, ARMC10, ARMC12, ARMC2, ARMC5, ARMC6, ARMC7, ARMC8, ARMC9, ARMCX2, ARMCX3, ARMCX4, ARMCX5, ARMCX5-GPRASP2, ARMCX6, ARMH1, ARMH3, ARNT, ARNT2, ARPC1A,
ARPC1B, ARPC2, ARPC3, ARPC4, ARPC4-TTLL3, ARPC5, ARPC5L, ARPIN, ARPIN-AP3S2, ARPP19, ARRB1, ARRB2, ARRDC1, ARRDC1-AS1, ARRDC2, ARRDC3, ARRDC4, ARSA, ARSB, ARSD, ARSG, ARSK, ART1, ART5, ARTN,
ARV1, ARVCF, ARX, ASAH1, ASAH2, ASAH2B, ASAP1, ASAP2, ASAP3, ASB1, ASB13, ASB16-AS1, ASB2, ASB3, ASB6, ASB7, ASB8, ASB9, ASCC1, ASCC2, ASCC3, ASCL1, ASCL2, ASCL3, ASF1A,
ASF1B, ASGR1, ASGR2, ASH1L, ASH2L, ASIC1, ASIC4, ASIP, ASL, ASMTL-AS1, ASNS, ASPH, ASPHD1, ASPHD2, ASPM, ASPNAT, ASPSCR1, ASRGL1, ASTE1, ASTL, ASTN2, ASXL1, ASXL2, ATAD1, ATAD2,
ATAD2B, ATAD3A, ATAD3B, ATAD5, ATCAY, ATE1, ATF1, ATF2, ATF3, ATF4, ATF5, ATF6, ATF6B, ATF7, ATF7IP, ATF7IP2, ATG10, ATG101, ATG12, ATG13, ATG14, ATG16L1, ATG16L2, ATG2A, ATG2B,
ATG3, ATG4A, ATG4B, ATG4C, ATG4D, ATG5, ATG7, ATG9A, ATIC, ATL1, ATL2, ATL3, ATM, ATMIN, ATN1, ATOH8, ATOSA, ATOSB, ATOX1, ATP10D, ATP11A, ATP11B, ATP12A, ATP13A1, ATP13A2,
ATP1A1, ATP1A1-AS1, ATP1A3, ATP1B1, ATP1B2, ATP1B3, ATP2A1, ATP2A2, ATP2A3, ATP2B4, ATP2C2, ATP5F1A, ATP5F1B, ATP5F1C, ATP5F1D, ATP5F1E, ATP5IF1, ATP5MC1, ATP5MC2, ATP5MC3, ATP5ME, ATP5MF, ATP5MF-PTCD1, ATP5MG, ATP5MJ,
ATP5PB, ATP5PD, ATP5PF, ATP5PO, ATP6AP1, ATP6AP2, ATP6V0A1, ATP6V0A2, ATP6V0A4, ATP6V0B, ATP6V0C, ATP6V0CP3, ATP6V0D1, ATP6V0E1, ATP6V0E2, ATP6V1A, ATP6V1B2, ATP6V1C1, ATP6V1D, ATP6V1E1, ATP6V1F, ATP6V1G1, ATP6V1G2, ATP6V1H, ATP7A,
ATP7B, ATP8A1, ATP8B1, ATP8B2, ATP8B3, ATP9A, ATP9B, ATPAF1, ATPAF2, ATPSCKMT, ATR, ATRAID, ATRIP, ATRN, ATRNL1, ATRX, ATXN1, ATXN10, ATXN1L, ATXN2, ATXN2L, ATXN3, ATXN7, ATXN7L1, ATXN7L2,
ATXN7L3, ATXN7L3B, AUH, AUNIP, AUP1, AURKA, AURKAIP1, AURKB, AURKC, AUTS2, AVEN, AVIL, AVL9, AVPI1, AVPR1A, AVPR2, AXDND1, AXIN1, AXIN2, AXL, AZI2, AZIN1, AZIN2, B2M, B3GALNT1,
B3GALNT2, B3GALT4, B3GALT6, B3GAT2, B3GAT3, B3GLCT, B3GNT1, B3GNT2, B3GNT3, B3GNT4, B3GNT5, B3GNT6, B3GNT7, B3GNT8, B3GNT9, B4GALNT1, B4GALNT3, B4GALT1, B4GALT2, B4GALT3, B4GALT4, B4GALT5, B4GALT6, B4GALT7, B9D1,
B9D2, BABAM1, BABAM2, BACC1, BACE1, BACE2, BACH2, BAD, BAG1, BAG2, BAG3, BAG4, BAG5, BAGE, BAGE2, BAGE3, BAGE4, BAGE5, BAHCC1, BAHD1, BAIAP2, BAIAP2L1, BAIAP3, BAK1, BAMBI,
BANF1, BANK1, BANP, BAP1, BARD1, BARHL1, BARHL2, BASP1, BASP1-AS1, BASP1P1, BATF, BATF2, BATF3, BAX, BAZ1A, BAZ1B, BAZ2A, BAZ2B, BBC3, BBIP1, BBLN, BBOF1, BBS1, BBS10, BBS12,
BBS2, BBS4, BBS5, BBS7, BBS9, BBX, BCAP29, BCAP31, BCAR1, BCAS2, BCAS3, BCAS4, BCAT1, BCAT2, BCCIP, BCDIN3D, BCKDHA, BCKDHB, BCKDK, BCL10, BCL11A, BCL11B, BCL2, BCL2L1, BCL2L10,
BCL2L11, BCL2L12, BCL2L13, BCL2L14, BCL2L15, BCL2L2, BCL2L2-PABPN1, BCL3, BCL6, BCL6B, BCL7A, BCL7B, BCL7C, BCL9L, BCLAF1, BCOR, BCR, BCRP2, BCS1L, BDH1, BDH2, BDKRB2, BDNF-AS, BDP1, BECN1,
BEND2, BEND3, BEND4, BEND6, BEST4, BET1, BET1L, BEX2, BEX4, BFAR, BFSP1, BGLAP, BHLHE22, BHLHE23, BHLHE40, BHLHE41, BICD1, BICD2, BICDL1, BICDL2, BICDL3P, BICRA, BID, BIK, BIN2,
BIN3, BIRC2, BIRC3, BIRC5, BIRC6, BIRC7, BIVM, BKGD, BLCAP, BLK, BLM, BLMH, BLNK, BLOC1S1, BLOC1S1-RDH5, BLOC1S2, BLOC1S3, BLOC1S4, BLOC1S5, BLOC1S5-TXNDC5, BLOC1S6, BLTP2, BLVRA, BLVRB, BLZF1,
BMAL1, BMAL2, BMF, BMI1, BMP1, BMP10, BMP2, BMP2K, BMP4, BMP8A, BMP8B, BMPR1A, BMPR2, BMS1, BMS1P4, BNC1, BNIP1, BNIP2, BNIP3, BNIP3L, BNIPL, BOD1, BOD1L1, BOK, BOK-AS1,
BOLA1, BOLA3, BOLA3-DT, BOLL, BOP1, BORA, BORCS5, BORCS6, BORCS7, BORCS7-ASMT, BORCS8, BORCS8-MEF2B, BPGM, BPHL, BPIFB1, BPIFB2, BPNT1, BPNT2, BPTF, BRAF, BRAP, BRAT1, BRCA1, BRCA2, BRCC3,
BRD1, BRD10, BRD3, BRD3OS, BRD7, BRD8, BRD9, BRF1, BRF2, BRI3, BRI3BP, BRICD5, BRINP2, BRIP1, BRIX1, BRK1, BRME1, BRMS1, BRMS1L, BROX, BRPF1, BRPF3, BRSK2, BRWD1, BRWD1-AS1,
BRWD3, BSCL2, BSDC1, BSG, BSN, BSN-DT, BSPRY, BST1, BST2, BTAF1, BTBD1, BTBD10, BTBD18, BTBD19, BTBD2, BTBD3, BTBD6, BTBD7, BTBD8, BTBD9, BTC, BTD, BTF3, BTF3L4, BTG1,
BTG2, BTG3, BTK, BTLA, BTN1A1, BTN2A1, BTN2A3P, BTN3A1, BTN3A2, BTN3A3, BTRC, BUB1, BUB1B, BUB3, BUD13, BUD31, BYSL, BZW1, BZW2, C10orf105, C10orf53, C10orf71, C10orf88, C10orf95, C11orf21,
C11orf24, C11ORF48, C11orf52, C11orf58, C11orf65, C11orf68, C11orf71, C11orf87, C11orf91, C11orf96, C12orf42, C12orf43, C12orf57, C12orf60, C12orf75, C12orf76, C14orf119, C14orf132, C14orf39, C14orf93, C15orf40, C15orf61, C15orf62, C16orf46, C16orf54,
C16orf86, C16orf95, C17orf100, C17orf107, C17orf58, C17orf75, C18ORF21, C18orf32, C18orf54, C19orf12, C19orf25, C19orf33, C19orf44, C19orf47, C19orf48P, C19orf53, C19orf73, C19orf81, C1D, C1GALT1, C1GALT1C1, C1orf115, C1orf116, C1orf122, C1orf141,
C1orf159, C1orf174, C1orf198, C1orf216, C1orf220, C1orf35, C1orf50, C1orf52, C1orf53, C1orf54, C1orf56, C1orf74, C1QBP, C1QC, C1QL1, C1QL3, C1QL4, C1QTNF1, C1QTNF12, C1QTNF2, C1QTNF5, C1QTNF6, C1R, C1RL, C1RL-AS1,
C1S, C20orf141, C20orf144, C20orf203, C20orf204, C20orf96, C21orf58, C21orf91, C22orf15, C22orf23, C22orf39, C22orf46P, C2CD2, C2CD2L, C2CD3, C2CD4A, C2CD4C, C2CD4D, C2CD5, C2orf15, C2orf42, C2orf68, C2orf69, C2orf76, C3,
C3AR1, C3orf18, C3orf38, C3orf52, C3orf62, C3orf70, C3orf80, C4BPA, C4BPB, C4orf33, C4orf36, C4orf46, C5AR2, C5orf15, C5orf22, C5orf24, C5orf34, C5orf47, C5orf52, C5orf63, C6orf120, C6orf141, C6orf52, C6orf62, C6orf89,
C7orf25, C7orf57, C8G, C8orf33, C8orf44, C8orf44-SGK3, C8orf48, C8orf58, C8orf74, C8orf76, C8orf82, C9orf152, C9orf163, C9orf40, C9orf43, C9orf50, C9orf72, C9orf78, C9orf85, CA11, CA13, CA2, CA4, CA5B, CA5BP1,
CA6, CA8, CA9, CAAP1, CAB39, CAB39L, CABIN1, CABLES1, CABLES2, CABP1, CABYR, CACFD1, CACHD1, CACNA1E, CACNA1G, CACNA1H, CACNA1S, CACNA2D4, CACNB1, CACNB3, CACNB4, CACNG3, CACNG4, CACNG6, CACTIN,
CACTIN-AS1, CACUL1, CACYBP, CAD, CADM1, CADM2, CADM3, CADPS2, CAGE1, CAHM, CALB2, CALCB, CALCOCO1, CALCOCO2, CALCRL, CALHM1, CALHM2, CALHM6, CALM1, CALM2, CALM3, CALML4, CALR, CALR3, CALU,
CALY, CAMK1D, CAMK2D, CAMK2G, CAMK2N1, CAMK2N2, CAMK4, CAMKK1, CAMKK2, CAMKMT, CAMKV, CAMLG, CAMP, CAMSAP1, CAMSAP2, CAMSAP3, CAMTA1, CAMTA2, CAND1, CAND2, CANT1, CANX, CAP1, CAP2, CAPG,
CAPN1, CAPN10, CAPN13, CAPN15, CAPN2, CAPN5, CAPN7, CAPNS1, CAPRIN1, CAPRIN2, CAPS2, CAPZA1, CAPZA2, CAPZB, CARD10, CARD11, CARD19, CARD8, CARD8-AS1, CARD9, CARF, CARHSP1, CARINH, CARM1, CARMIL1,
CARMIL2, CARMIL3, CARNMT1, CARS1, CARS2, CASC15, CASC2, CASC3, CASD1, CASK, CASKIN2, CASP10, CASP2, CASP3, CASP4, CASP6, CASP7, CASP8, CASP8AP2, CASP9, CAST, CASTOR1, CASTOR3P, CASZ1, CAT,
CATSPER2, CATSPER2P1, CATSPER4, CATSPERD, CATSPERE, CATSPERG, CAV1, CAV2, CAVIN1, CAVIN3, CBARP, CBFA2T2, CBFA2T3, CBFB, CBL, CBLB, CBLC, CBLL1, CBLN1, CBLN2, CBLN3, CBR1, CBR3, CBR4, CBS,
CBX1, CBX2, CBX3, CBX3P2, CBX4, CBX5, CBX6, CBX7, CBX8, CBY1, CBY3, CC2D1A, CC2D1B, CC2D2B, CCAR1, CCAR2, CCBE1, CCDC102A, CCDC102B, CCDC106, CCDC107, CCDC110, CCDC112, CCDC116, CCDC117,
CCDC12, CCDC121, CCDC122, CCDC124, CCDC126, CCDC127, CCDC13, CCDC134, CCDC136, CCDC137, CCDC138, CCDC14, CCDC142, CCDC144BP, CCDC146, CCDC148, CCDC15, CCDC150, CCDC152, CCDC154, CCDC157, CCDC159, CCDC163, CCDC167, CCDC170,
CCDC171, CCDC174, CCDC175, CCDC18, CCDC180, CCDC184, CCDC186, CCDC191, CCDC197, CCDC198, CCDC22, CCDC24, CCDC25, CCDC28A, CCDC28B, CCDC32, CCDC33, CCDC34, CCDC38, CCDC39, CCDC40, CCDC42, CCDC43, CCDC47, CCDC50,
CCDC51, CCDC57, CCDC59, CCDC6, CCDC61, CCDC62, CCDC66, CCDC69, CCDC7, CCDC70, CCDC71, CCDC71L, CCDC73, CCDC74A, CCDC74B, CCDC77, CCDC78, CCDC8, CCDC80, CCDC82, CCDC83, CCDC85A, CCDC85B, CCDC85C, CCDC86,
CCDC87, CCDC88A, CCDC88B, CCDC88C, CCDC9, CCDC90B, CCDC92, CCDC93, CCDC97, CCER1, CCL1, CCL2, CCL20, CCL22, CCL24, CCL25, CCL27, CCL3, CCM2, CCN1, CCN2, CCNA1, CCNA2, CCNB1, CCNB1IP1,
CCNB2, CCNC, CCND1, CCND2, CCND3, CCNDBP1, CCNE1, CCNE2, CCNF, CCNG1, CCNG2, CCNH, CCNI, CCNI2, CCNJ, CCNK, CCNL1, CCNL2, CCNO, CCNP, CCNQ, CCNT1, CCNT2, CCNYL1, CCP110,
CCPG1, CCR1, CCR10, CCR4, CCR5, CCR6, CCR7, CCRL2, CCS, CCSAP, CCSER1, CCSER2, CCT2, CCT3, CCT4, CCT5, CCT6A, CCT6A2P, CCT6A3P, CCT6B, CCT7, CCT8, CCZ1, CCZ1B, CD14,
CD151, CD160, CD164, CD164L2, CD19, CD1D, CD200, CD22, CD247, CD248, CD27, CD274, CD276, CD28, CD2AP, CD2BP2, CD300A, CD300C, CD300LG, CD302, CD320, CD33, CD37, CD38, CD3D,
CD3E, CD3G, CD40, CD44, CD46, CD47, CD48, CD52, CD53, CD55, CD58, CD59, CD6, CD63, CD68, CD7, CD70, CD72, CD74, CD79A, CD79B, CD80, CD81, CD82, CD83,
CD8A, CD9, CD93, CD99L2, CD99P1, CDADC1, CDAN1, CDC123, CDC14A, CDC14B, CDC16, CDC20, CDC20B, CDC23, CDC25A, CDC25B, CDC25C, CDC26, CDC27, CDC34, CDC37, CDC37L1, CDC40, CDC42, CDC42BPA,
CDC42BPB, CDC42BPG, CDC42EP1, CDC42EP2, CDC42EP3, CDC42EP4, CDC42EP5, CDC42SE1, CDC42SE2, CDC45, CDC5L, CDC6, CDC7, CDC73, CDCA2, CDCA3, CDCA4, CDCA5, CDCA7, CDCA7L, CDCA8, CDCP1, CDCP2, CDH1, CDH15,
CDH17, CDH23, CDH24, CDHR2, CDIN1, CDIP1, CDIPT, CDK1, CDK10, CDK11A, CDK11B, CDK12, CDK13, CDK16, CDK17, CDK18, CDK19, CDK2, CDK20, CDK2AP1, CDK2AP2, CDK3, CDK4, CDK5, CDK5R1,
CDK5RAP1, CDK5RAP2, CDK5RAP3, CDK6, CDK7, CDK8, CDK9, CDKAL1, CDKL1, CDKL2, CDKL3, CDKL4, CDKL5, CDKN1A, CDKN1B, CDKN1C, CDKN2A, CDKN2A-AS1, CDKN2AIP, CDKN2B, CDKN2B-AS1, CDKN2C, CDKN2D, CDKN3, CDNF,
CDON, CDPF1, CDR2, CDR2L, CDRT15, CDRT15P3, CDS1, CDS2, CDT1, CDV3, CDYL2, CEACAM1, CEACAM21, CEACAM5, CEACAM7, CEBPA, CEBPB, CEBPD, CEBPE, CEBPG, CEBPZ, CECR7, CELA1, CELF1, CELF3,
CELF5, CELF6, CELSR1, CELSR2, CELSR3, CEMP1, CENATAC, CEND1, CENPA, CENPB, CENPBD1P, CENPC, CENPE, CENPF, CENPH, CENPI, CENPK, CENPL, CENPM, CENPN, CENPO, CENPP, CENPQ, CENPS, CENPS-CORT,
CENPT, CENPU, CENPV, CENPW, CEP104, CEP112, CEP120, CEP126, CEP131, CEP135, CEP15, CEP152, CEP162, CEP164, CEP170, CEP170B, CEP19, CEP192, CEP20, CEP250, CEP290, CEP295, CEP350, CEP41, CEP43,
CEP44, CEP55, CEP57, CEP57L1, CEP63, CEP68, CEP70, CEP72, CEP76, CEP78, CEP83, CEP85, CEP85L, CEP89, CEP95, CEP97, CEPT1, CERCAM, CERK, CERS1, CERS2, CERS4, CERS5, CERS6, CERT1,
CES1P1, CES2, CES3, CETN1, CETN2, CETN3, CETN4P, CFAP119, CFAP157, CFAP184, CFAP20, CFAP206, CFAP210, CFAP221, CFAP263, CFAP276, CFAP298, CFAP299, CFAP36, CFAP410, CFAP418, CFAP43, CFAP44, CFAP45, CFAP46,
CFAP52, CFAP53, CFAP57, CFAP58, CFAP61, CFAP65, CFAP68, CFAP69, CFAP70, CFAP77, CFAP91, CFAP92, CFAP95, CFAP97, CFAP97D1, CFD, CFDP1, CFL1, CFL1P1, CFL2, CFLAR, CFP, CGAS, CGB1, CGB2,
CGB7, CGGBP1, CGN, CGRRF1, CH25H, CHAC1, CHAC2, CHADL, CHAF1A, CHAF1B, CHAMP1, CHAT, CHCHD1, CHCHD10, CHCHD2, CHCHD3, CHCHD4, CHCHD5, CHCHD6, CHCHD7, CHCT1, CHD1L, CHD2, CHD3, CHD4,
CHD5, CHD6, CHD7, CHD8, CHD9, CHDH, CHEK1, CHEK2, CHERP, CHFR, CHGB, CHIC1, CHIC2, CHID1, CHKA, CHKB, CHKB-CPT1B, CHLSN, CHM, CHMP1A, CHMP1B, CHMP2A, CHMP2B, CHMP3, CHMP4A,
CHMP4B, CHMP4C, CHMP5, CHMP6, CHN1, CHN2, CHORDC1, CHP1, CHP2, CHPF, CHPF2, CHPT1, CHRAC1, CHRD, CHRDL2, CHRM1, CHRM4, CHRNA5, CHRNB1, CHRNB2, CHRNB4, CHRND, CHRNE, CHRNG, CHST10,
CHST11, CHST12, CHST14, CHST15, CHST2, CHST7, CHSY1, CHTF18, CHTF8, CHTOP, CHUK, CHURC1, CHURC1-FNTB, CIAO1, CIAO2A, CIAO2B, CIAO3, CIAPIN1, CIB1, CIB2, CIB3, CIBAR1, CIBAR1-DT, CIC, CIDEA,
CIDEB, CIDECP1, CIITA, CILK1, CILP, CILP2, CIMAP1B, CIMAP3, CIMIP1, CIMIP2C, CIMIP5, CIMIP6, CINP, CIP2A, CIPC, CIRBP, CIRBP-AS1, CIROZ, CIRSR, CISD1, CISD2, CISD3, CISH, CIT, CITED1,
CITED2, CITED4, CIZ1, CKAP2, CKAP2L, CKAP4, CKAP5, CKB, CKLF, CKLF-CMTM1, CKS1B, CKS2, CLASP1, CLASP2, CLASRP, CLBA1, CLCC1, CLCF1, CLCN2, CLCN3, CLCN4, CLCN5, CLCN6, CLCN7, CLCNKA,
CLDN1, CLDN12, CLDN15, CLDN23, CLDN3, CLDN4, CLDN7, CLDND1, CLDND2, CLEC11A, CLEC16A, CLEC17A, CLGN, CLHC1, CLIC2, CLIC3, CLIC4, CLIC6, CLINT1, CLIP1, CLIP2, CLIP4, CLK1, CLK2, CLK4,
CLMB, CLMN, CLMP, CLN3, CLN5, CLN6, CLN8, CLNK, CLNS1A, CLOCK, CLP1, CLPB, CLPP, CLPS, CLPSL1, CLPSL2, CLPTM1, CLPTM1L, CLPX, CLSPN, CLSTN1, CLSTN3, CLTA, CLTB, CLTC,
CLTCL1, CLU, CLUH, CLUHP3, CLUL1, CLYBL, CMAHP, CMAS, CMBL, CMC1, CMC2, CMC4, CMIP, CMKLR1, CMPK1, CMPK2, CMSS1, CMTM3, CMTM4, CMTM6, CMTM7, CMTM8, CMTR1, CMTR2, CMYA5,
CNBD2, CNBP, CNDP2, CNEP1R1, CNIH1, CNIH2, CNIH4, CNKSR1, CNKSR3, CNMD, CNN2, CNN3, CNNM1, CNNM2, CNNM3, CNNM4, CNOT1, CNOT10, CNOT11, CNOT2, CNOT3, CNOT4, CNOT6, CNOT6L, CNOT7,
CNOT8, CNOT9, CNP, CNPPD1, CNPY1, CNPY2, CNPY3, CNPY4, CNR1, CNR2, CNST, CNTD1, CNTFR, CNTLN, CNTNAP1, CNTROB, COA1, COA3, COA4, COA5, COA6, COA7, COA8, COASY, COBLL1,
COCH, COG1, COG2, COG3, COG4, COG5, COG6, COG7, COG8, COIL, COL15A1, COL16A1, COL18A1, COL18A1-AS1, COL19A1, COL1A1, COL20A1, COL26A1, COL27A1, COL4A3, COL4A4, COL5A1, COL6A1, COL6A2, COL6A4P1,
COL6A5, COL7A1, COL8A2, COL9A2, COL9A3, COLEC11, COLGALT1, COLGALT2, COMMD1, COMMD10, COMMD2, COMMD3, COMMD3-BMI1, COMMD4, COMMD5, COMMD6, COMMD7, COMMD8, COMMD9, COMP, COMT, COMTD1, COP1, COPA, COPB1,
COPB2, COPE, COPG1, COPG2, COPRS, COPS2, COPS3, COPS4, COPS5, COPS6, COPS7A, COPS7B, COPS8, COPS9, COPZ1, COPZ2, COQ10A, COQ10B, COQ2, COQ3, COQ4, COQ5, COQ6, COQ7, COQ8A,
COQ8B, COQ9, CORIN, CORO1A, CORO1B, CORO1C, CORO2A, CORO2B, CORO6, CORO7, CORO7-PAM16, COTL1, COX10, COX11, COX14, COX15, COX16, COX17, COX18, COX19, COX20, COX4I1, COX5A, COX5B, COX6A1,
COX6B1, COX6B2, COX6C, COX7A2, COX7A2L, COX7B, COX7C, COX8A, COXFA4, COXFA4L2, COXFA4L3, CPA1, CPAP, CPD, CPEB1, CPEB2, CPEB3, CPEB4, CPLANE1, CPLANE2, CPLX1, CPLX2, CPNE1, CPNE2, CPNE3,
CPNE4, CPNE5, CPNE7, CPNE8, CPNE9, CPOX, CPPED1, CPQ, CPS1, CPSF1, CPSF2, CPSF3, CPSF4, CPSF4L, CPSF6, CPSF7, CPT1A, CPT1B, CPT1C, CPT2, CPTP, CPXM1, CPXM2, CPZ, CR1,
CR1L, CR2, CRABP1, CRABP2, CRACR2A, CRACR2B, CRADD, CRAT, CRB2, CRB3, CRBN, CRCP, CREB1, CREB3, CREB3L2, CREB3L4, CREBBP, CREBL2, CREBRF, CREBZF, CREG1, CREG2, CRELD1, CRELD2, CREM,
CRH, CRHBP, CRIM1, CRIP1, CRIP2, CRIP3, CRIPT, CRISP3, CRISPLD2, CRK, CRKL, CRLF2, CRLF3, CRLS1, CRMA, CRNDE, CROCC, CROCCP2, CROT, CRPPA, CRTAP, CRTC1, CRTC2, CRTC3, CRY1,
CRY2, CRYAA, CRYBB1, CRYBB2P1, CRYBG1, CRYGN, CRYL1, CRYM, CRYZ, CRYZL1, CS, CSAD, CSAG1, CSDE1, CSE1L, CSF1, CSF2RA, CSF2RB, CSGALNACT2, CSK, CSKMT, CSMD3, CSNK1A1, CSNK1D, CSNK1E,
CSNK1G1, CSNK1G2, CSNK1G3, CSNK2A1, CSNK2A2, CSPG5, CSPP1, CSRNP1, CSRNP2, CSRP1, CSRP2, CST13P, CST3, CST6, CSTB, CSTF1, CSTF2, CSTF2T, CSTF3, CSTPP1, CT45A1, CT45A6, CT55, CT62, CTBP1,
CTBP1-DT, CTBP2, CTBS, CTC1, CTCF, CTCFL, CTDNEP1, CTDP1, CTDSP1, CTDSP2, CTDSPL, CTDSPL2, CTF1, CTH, CTHRC1, CTIF, CTNNA1, CTNNAL1, CTNNB1, CTNNBIP1, CTNNBL1, CTNND1, CTNS, CTPS1, CTPS2,
CTR9, CTRB2, CTSA, CTSB, CTSC, CTSD, CTSF, CTSH, CTSL, CTSO, CTSV, CTSW, CTSZ, CTTN, CTTNBP2NL, CTU1, CTU2, CTXN1, CUEDC1, CUEDC2, CUL1, CUL2, CUL3, CUL4A, CUL5,
CUL7, CUL9, CUTA, CUTC, CUX1, CWC15, CWC22, CWC25, CWC27, CWF19L1, CWF19L2, CX3CL1, CXADR, CXCL1, CXCL12, CXCL16, CXCL2, CXCL3, CXCL8, CXCR3, CXCR4, CXorf38, CXorf58, CXorf65, CXXC1,
CXXC4, CXXC5, CYB561, CYB561A3, CYB561D1, CYB561D2, CYB5A, CYB5B, CYB5D1, CYB5D2, CYB5R1, CYB5R2, CYB5R3, CYB5R4, CYB5R5, CYBA, CYBC1, CYBRD1, CYC1, CYCS, CYFIP1, CYFIP2, CYLD, CYP1A1, CYP1B1
